# Early Phase of HIV Life Cycle

Organism: Homo sapiens
Source: miEAA, miRPathDB Reactome mature

microRNAs (4):
- hsa-miR-100-5p
- hsa-miR-324-3p
- hsa-miR-651-3p
- hsa-miR-7978
